# T-helper 1 cell differentiation

Organism: Macaca mulatta
Source: Gene Ontology annotations
Aspect: biological process
Evidence codes: IEA electronic annotation

The process in which a relatively unspecialized T cell acquires the specialized features of a T-helper 1 (Th1) cell. A Th1 cell is a CD4-positive, alpha-beta T cell that has the phenotype T-bet-positive and produces interferon-gamma.

Genes annotated directly: involved in, IEA (5):
IL10, NXPE3, SEMA4A, STAT4, TMEM98

Further genes annotated to more specific terms (3):
SPN, MTOR, TBX21

Identifier: GO:0045063
Parent terms: is a alpha-beta T cell activation involved in immune response; is a T cell differentiation involved in immune response; is a T-helper cell differentiation; part of T-helper 1 type immune response
Child terms with annotated genes: T-helper 1 cell lineage commitment (3)
